# defense response to other organism

Organism: Arabidopsis thaliana
Source: Gene Ontology annotations
Aspect: biological process
Evidence codes: IBA biological aspect of ancestor; IDA direct assay; IEA electronic annotation; IEP expression pattern; IGI genetic interaction; IMP mutant phenotype; TAS traceable author statement

Reactions triggered in response to the presence of another organism that act to protect the cell or organism from damage caused by that organism.

Genes annotated directly (40):
- MKK3 (mitogen-activated protein kinase kinase 3): acts upstream of or within, IMP PMID:17933903
- AT1G64300 (Protein kinase family protein): acts upstream of or within, IGI with AT1G01450, AT1G64300, AT5G41730 PMID:33053377
- PMR6 (Pectin lyase-like superfamily protein): acts upstream of or within, IMP PMID:12215508
- MKK4 (mitogen-activated protein kinase kinase 4): acts upstream of or within, IMP PMID:11875555 | involved in, IBA; IEA
- NHL25 (NDR1/HIN1-like 25): acts upstream of or within, IEP PMID:12059109 | involved in, IEA
- AT3G23550 (MATE efflux family protein): acts upstream of or within, IEP PMID:26744218
- AT1G26190 (Phosphoribulokinase / Uridine kinase family): acts upstream of or within, IMP PMID:25185123
- AT4G22470 (protease inhibitor/seed storage/lipid transfer protein (LTP) family protein): acts upstream of or within, IMP PMID:32481031
- RPP13 (NB-ARC domain-containing disease resistance protein): acts upstream of or within, IMP PMID:10743658 | involved in, IBA
- AT5G41730 (Protein kinase family protein): acts upstream of or within, IGI with AT1G01450, AT1G64300, AT5G41730 PMID:33053377
- EXT-like (hydroxyproline-rich glycoprotein family protein): involved in, IMP PMID:25010425
- LOL1 (lsd one like 1): involved in, IMP PMID:12732715
- AT3G23170 (uncharacterized protein): acts upstream of or within, IMP PMID:28755319
- ACD2 (accelerated cell death 2 (ACD2)): acts upstream of or within, IMP PMID:16387834
- AT5G36920 (uncharacterized protein): acts upstream of or within, IDA PMID:25593351
- AT5G66890 (Leucine-rich repeat (LRR) family protein): acts upstream of or within, IGI with SNC1, DAR4 PMID:34871452
- AGO5 (Argonaute family protein): acts upstream of or within, IEP PMID:26023161
- AT1G14200 (RING/U-box superfamily protein): acts upstream of or within, IEP PMID:32557679
- AT5G36925 (uncharacterized protein): acts upstream of or within, IDA PMID:25593351
- ATL6 (RING/U-box superfamily protein): acts upstream of or within, IEP PMID:22481162
- AT4G22305 (alpha/beta-Hydrolases superfamily protein): acts upstream of or within, IMP PMID:17293566
- AT4G22820 (A20/AN1-like zinc finger family protein): acts upstream of or within, IMP PMID:28039858
- PUB25 (plant U-box 25): acts upstream of or within, IGI with PUB26 PMID:29358080; IMP PMID:29358080 | involved in, IBA
- NAC062 (NAC domain containing protein 62): acts upstream of or within, IMP PMID:19947982
- MKK2 (MAP kinase kinase 2): acts upstream of or within, IGI with MEK1 PMID:18599650
- PROPEP2 (elicitor peptide 2 precursor): acts upstream of or within, IEP PMID:17566109
- MKK5 (MAP kinase kinase 5): acts upstream of or within, IMP PMID:11875555 | involved in, IBA; IEA
- GLIP2 (GDSL-motif lipase 2): involved in, IMP PMID:19146828
- HSC70-1 (heat shock cognate protein 70-1): acts upstream of or within, IMP PMID:26408532
- AT2G23270 (uncharacterized protein): acts upstream of or within, IEP PMID:31665431
- NDR1 (Late embryogenesis abundant (LEA) hydroxyproline-rich glycoprotein family): acts upstream of or within, IMP PMID:21398259 | involved in, IEA
- ATCES1 (Alkaline phytoceramidase (aPHC)): acts upstream of or within, IMP PMID:25619405 | involved in, IEA
- MEK1 (MAP kinase/ ERK kinase 1): acts upstream of or within, IGI with MKK2 PMID:18599650
- RBK1 (ROP binding protein kinases 1): acts upstream of or within, IEP PMID:18088316
- PUB17 (plant U-box 17): acts upstream of or within, IMP PMID:16531496
- PRB1 (basic pathogenesis-related protein 1): involved in, IEP PMID:12618363; IEA
- PUB26 (plant U-box 26): acts upstream of or within, IMP PMID:29358080 | involved in, IBA
- OBF5 (OCS-element binding factor 5): acts upstream of or within, TAS PMID:8718629
- CNI1 (carbon/nitrogen insensitive 1): acts upstream of or within, IEP PMID:22481162
- AT1G01450 (Protein kinase superfamily protein): acts upstream of or within, IGI with AT1G01450, AT1G64300, AT5G41730 PMID:33053377

Genes annotated directly: involved in, IEA (61):
AT2G44000, AT5G53730, AT2G35970, AT3G54200, PR-1-LIKE, AT5G26130, AT5G56050, AT3G05975, PR1, AT4G05220, NHL1, AT5G22160, AT3G44220, AT1G50060, AT1G65690, AT3G52470, AT4G13270, AT4G33730, NHL12, AT1G17620, AT1G52330, AT4G33720, AT1G08160, AT5G06330, AT2G01080,
AT2G30505, AT5G57625, AT3G26350, AT4G25790, AT4G30320, AT1G54540, NHL3, AT4G26490, AT4G01110, NHL22, AT4G01410, YLS9, AT3G44380, AT3G20610, AT3G19690, AT5G22870, AT2G27260, AT3G20590, AT5G45320, EMB3135, AT2G46300, AT1G64065, AT3G52460, AT2G35460, AT1G13050,
AT5G22200, AT2G22180, AT5G21130, AT2G27270, AT2G41990, NHL2, AT1G01453, AT2G27080, AT4G26820, AT1G61760, AT5G05657

Genes annotated directly: involved in, IBA (75):
MKK10, AT1G59218, MKK7, AT1G61180, AT1G63350, MKK9, AT1G59780, AT5G13130, AT1G58410, BGLU25, BGLU28, AT1G58602, DMS11, AT1G62630, AT5G63020, AT1G61310, AT4G14610, BGLU27, AT1G58390, AT5G47260, AT5G45520, AT1G51480, RFL1, ZAR1, MKK8,
AT5G47250, CW9, PEN2, AT1G63360, RPM1, RPS2, AT1G15890, AT5G35450, BGLU24, AT5G45500, AT1G53350, AT3G14460, BGLU19, BGLU31, AT3G14470, PYK10, ATA27, DIN2, SUMM2, AT1G12290, AT5G43740, RPS5, AT4G27190, AT5G43730, AT5G05400,
AT1G58400, AT1G61190, AT5G50780, BGLU21, AT4G10780, CRT1, AT5G48620, BGLU22, AT1G61300, AT1G59124, AT4G27220, AT4G24970, RPP8, BGLU32, AT4G36270, AT1G58807, AT3G46710, AT1G50180, BGLU29, AT1G58848, LOV1, AT3G46730, BGLU33, CRH1, BGLU18

Further genes annotated to more specific terms (271):
ACP4, AGD2, AGO1, AHBP-1B, ALD1, ANK, AOC1, AOC2, AOC3, AOC4, ASPG1, AT1G04300, AT1G09750, AT1G14480, AT1G14500, AT1G20580, AT1G29660, AT1G44830, AT1G49800, AT1G53060, AT1G53070, AT1G53080, AT1G62045, AT1G79090, AT2G04740,
AT2G24860, AT2G37220, AT2G37870, AT2G41760, AT2G43850, AT3G01310, AT3G01327, AT3G03970, AT3G04210, AT3G05180, AT3G07450, AT3G07690, AT3G14840, AT3G15356, AT3G16530, AT3G26470, AT3G44670, AT3G48080, AT3G52130, AT3G53980, AT4G07820, AT4G12490, AT4G12500, AT4G12510, AT4G12520,
AT4G17660, AT4G22460, AT4G26120, AT4G28460, AT4G30380, AT4G33710, AT4G37290, AT5G03350, AT5G05960, AT5G09976, AT5G10530, AT5G10760, AT5G15500, AT5G18610, AT5G43560, AT5G47070, AT5G48490, AT5G52330, AT5G52810, AT5G54620, AT5G55410, AT5G55450, AT5G55460, AT5G65600, ATMIN7,
AZI1, BAK1, BCS1, BGL2, BGLU42, BIR1, BOP1, BOP2, BZO2H1, CAD1, CCR1, CEP1, CERK1, CES101, CHI, CLV3, CNGC4, COI1, CP31B, CPN60B, CPR5, CRK10, CRK11, CRK12, CRK13,
CRK14, CRK15, CRK16, CRK18, CRK19, CRK20, CRK21, CRK22, CRK23, CRK24, CRK25, CRK28, CRK29, CRK30, CRK31, CRK32, CRK33, CRK34, CRK4, CRK5, CRK6, CRK7, CRK8, CRT3, CYP71A12,
CYP71A13, CYP71A14, CYP71A15, CYP71A16, CYP71A18, CYP71A19, CYP71A20, CYP79B2, CYP79B3, CYP81F2, CYP83B1, DCL1, DCL2, DCL3, DCL4, DELTA-OAT, DIR1, DND1, DOX1, DRB4, EARLI1, EBS1, EDS1, EDS16, EDS5,
EFR, EIN2, EMB1290, EMB3142, EP1, EP3, EPC1, ERF-1, ERF2, ERF4, ERF8, ETR1, FBR12, FLD, FMO1, FVE, GLIP1, GLR3.3, GLR3.6, GLY1, GRL, GRP7, GSTU13, HD1, HDS,
HEN1, HUB1, HUB2, ILA, JAR1, JAZ4, JMJ14, LAZ5, LIF2, LRR XI-23, LSD1, LYK2, LYK3, LYK4, LYK5, MES1, MES7, MES9, MOS7, MPK4, MPK6, MYB28, MYB29, MYB30, MYB51,
MYB72, NAC089, NIK1, NLA, NPR1, NPR3, NPR4, NSL1, NUDT7, OCP3, ORA59, PAD4, PBS1, PBS2, PDF1.2, PEN3, PEP7, PEPR1, PLA2A, PLDGAMMA1, PNP-A, PP2-A5, PR4, PR5, PROPEP1,
PROPEP3, PROPEP4, PROPEP5, PROPEP6, PSKR1, QQS, RBP-DR1, RBP31, RDR6, REF6, RH20, RIN13, RIN4, RLP23, RLP28, RLP3, RPN1A, RPN8A, RPS4, RPT2a, RRS1, SAC52, SAG101, SAG12, SBT3.3,
SD1-29, SDE3, SERK4, SERK5, SGS3, SHM1, SNC1, SNI1, SOT16, SWP, TCH2, TGA3, TGA6, TLP1, TPST, WES1, WHY1, WRKY11, WRKY33, WRKY70, XYL4

Identifier: GO:0098542
Parent terms: is a defense response; is a response to other organism
Child terms with annotated genes: defense response to symbiont (294)
